microRNA set: FBXO3
Species: Homo sapiens
Database: miEAA, NPInter mature

microRNAs (26):
hsa-miR-1303, hsa-miR-141-3p, hsa-miR-149-3p, hsa-miR-16-1-3p, hsa-miR-200a-5p, hsa-miR-2114-3p, hsa-miR-214-3p, hsa-miR-219a-1-3p, hsa-miR-3064-3p, hsa-miR-3065-3p, hsa-miR-3120-3p, hsa-miR-3167, hsa-miR-328-3p, hsa-miR-382-3p, hsa-miR-488-3p, hsa-miR-489-3p, hsa-miR-505-3p, hsa-miR-513c-5p, hsa-miR-514b-3p, hsa-miR-613, hsa-miR-6504-3p, hsa-miR-670-5p, hsa-miR-7-1-3p, hsa-miR-7-2-3p, hsa-miR-761,
hsa-miR-922
